# positive regulation of heparan sulfate proteoglycan biosynthetic process

Organism: Gallus gallus
Source: Gene Ontology annotations
Aspect: biological process
Evidence codes: IEA electronic annotation

Any process that increases the rate, frequency or extent of heparan sulfate proteoglycan biosynthesis. Heparan sulfate proteoglycan biosynthetic processes are the chemical reactions and pathways resulting in the formation of the heparan sulfate proteoglycan, which consists of a core protein linked to a heparan sulfate glycosaminoglycan. The heparan sulfate chain is composed of the repeating disaccharide unit beta-(1,4)-N-acetyl-D-glucosamine-alpha-(1,4)-hexuronic acid.

Genes annotated directly (2):
- CTNNB1 (catenin beta 1): involved in, IEA
- TCF7L2 (transcription factor 7-like 2 (T-cell specific, HMG-box)): involved in, IEA

Identifier: GO:0010909
Parent terms: is a regulation of heparan sulfate proteoglycan biosynthetic process; is a positive regulation of proteoglycan biosynthetic process; is a positive regulation of protein O-linked glycosylation
Regulates: positively regulates heparan sulfate proteoglycan biosynthetic process
